Drugs and their targets in the Therapeutic Target Database (DSigDB)
Organism: Homo sapiens

Mometasonum: agonist of NR3C1; drug s of NR3C1
dexamethasone: agonist of NR3C1; drug s of NR3C1
Pulmicort Nebuamp: antagonist of NR3C1; drug s of NR3C1
medrysone: drug s of NR3C1
ENDIANDRIN A: inhibitor of NR3C1
Veramyst: agonist of NR3C1; drug s of NR3C1
methylprednisolone: agonist of NR3C1; drug s of NR3C1
FLUTICASONE PROPIONATE: antagonist of NR3C1; drug s of NR3C1
9-Fluoro-11,17,21-trihydroxy-16-methylpregna-1,4-diene-3,20-dione: agonist of NR3C1; drug s of NR3C1
Sardomozide: inhibitor of AMD1; antagonist of NR3C1; drug s of NR3C1
A-348441: inhibitor of NR3C1
prednisone: agonist of NR3C1; drug s of NR3C1
fluticasone: antagonist of NR3C1; drug s of NR3C1
Breo Ellipta: drug s of NR3C1, ADRB2
DESOXYCORTICOSTERONE PIVALATE: drug s of NR3C2
Drospirenone: drug s of NR3C2
Finerenone: drug s of NR3C2
2'-Deoxycytidine hydrochloride: drug s of NR3C2
ALDOSTERONE: drug s of SLC12A2; blocker of SLC12A2; inhibitor of NR3C2
CHEMBL1091089: inhibitor of NRP1
Lestaurtinib: inhibitor of NTRK1; drug s of NTRK1
k-252a: inhibitor of NTRK1, MAP3K10, KDR
Demotensin 1: inhibitor of NTSR1
CHEMBL507382: inhibitor of NTSR1
NEUROTENSIN: inhibitor of NTSR1
Meclinertant: antagonist of NTSR1; inhibitor of NTSR1; drug s of NTSR1
CHEMBL443967: inhibitor of NTSR1
Demotensin 3: inhibitor of NTSR1
CGX-1160: agonist of NTSR1; drug s of NTSR1
CHEMBL503059: inhibitor of NTSR1
Neurotensin(8-13): inhibitor of NTSR1
NT(8-13): inhibitor of NTSR1
Demotensin 2: inhibitor of NTSR1
Demotensin 4: inhibitor of NTSR1
CHEMBL508130: inhibitor of NTSR1
3-Amino-2,3-dihydrobenzoic acid: inhibitor of OAT
Canaline: inhibitor of OAT
2-(Fluoromethyl)dehydroornithine ethyl ester: inhibitor of ODC1
1-Aminooxy-3-aminopropane: inhibitor of ODC1
CHEMBL1209777: inhibitor of ODC1
